Organism: Pseudomonas aeruginosa PAO1
Source: Gene Ontology annotations
Aspect: molecular function
Evidence codes: IBA biological aspect of ancestor

Genes annotated directly (2):
- betC (choline sulfatase): enables, IBA
- PA2333 (sulfatase): enables, IBA

Further genes annotated to more specific terms (2):
atsA sdsA1

GO term: sulfuric ester hydrolase activity
Catalysis of the reaction: RSO-R' + H2O = RSOOH + R'H. This reaction is the hydrolysis of a sulfuric ester bond, an ester formed from sulfuric acid, O=SO(OH)2.
Identifier: GO:0008484
Synonyms: sulfatase activity; sulphuric ester hydrolase activity
Parent terms: is a hydrolase activity, acting on ester bonds
Child terms with annotated genes: arylsulfatase activity (1); linear primary-alkylsulfatase activity (1)
